Gene group: Glycosyl transferases group 1 domain containing
Species: Homo sapiens
Database: HGNC gene groups
Identifier: HGNC group 427
Parent terms: subgroup of Glycosyltransferases

Members (9):
ALG1, ALG11, ALG1L2, ALG2, GLT1D1, GYS1, GYS2, PIGA, QTMAN
